Organism: Homo sapiens
Source: ChEA3 tissue library, adipose
Content: genes co-expressed with the factor in samples of this tissue

Co-expressed genes (300):
ECE1, ADD1, CTDSP2, GNA12, TGOLN2, SF3A1, SLC44A2, NDRG1, MYO1C, SNX1, STAT6, SNRNP200, SF1, FOXO4, CRIM1, MAN2A2, PBXIP1, MLLT6, CAVIN1, BAZ2A, EPAS1, SSBP3, CBX7, SUN1, SEMA3G,
ATF6B, TNPO2, HIP1, SNX33, PHF2, PIGG, CSNK1D, SMARCC2, SIDT2, KHNYN, DAAM2, ACIN1, APLP2, DDX42, ATXN1L, PEAR1, ZNF862, GPR107, LAMB2, BBS1, TIMP3, CD99L2, JMJD7-PLA2G4B, NPR2, VPS39,
MAP4, BRD2, CPSF7, DNAAF9, PACS1, COG1, TBC1D9B, GNB1, PHLDB1, PDE4A, PRELP, TBC1D17, MEF2D, WASF2, TSPAN9, SLC23A2, ZNF783, GSN, ARHGAP17, TOB2, CTNNA1, EZH1, KIF1C, ASXL1, PLCG1,
KANSL3, SLIT3, STX16, TLN1, MAPT, TNS2, MAN2B2, FYCO1, PLD2, TMEM8B, IKBKB, CYP26B1, HDAC7, TTLL3, WWP2, RAPGEF3, TMEM43, FAM168B, PPT2, DCAF8, WDTC1, CNOT12, SUPT6H, NUCB1, SYVN1,
PRRC2B, MAU2, TMEM109, CRTC2, MPRIP, TNIP1, PBX2, RAPGEF1, CDC42BPB, FAM156A, PTPRF, SH2B1, RP4-800G7.2, TMEM63A, WWC3, TTC7A, TRIP10, GLYR1, MUM1, CTNND1, CTIF, HNRNPUL2, SAP30L, ZNF853, MBD1,
ITGB5, KDM2A, C6orf89, CIZ1, RGL2, SLC9A8, AMOTL2, LENG8, STAT5B, ARHGAP1, PTPN21, NRP2, TIMP2, INTS3, BCL2L2, C15orf62, TNS3, AEBP1, MCAM, NISCH, ATP1A2, NUMA1, MINK1, FGFR1, GIGYF1,
SUN2, ITIH5, CRAMP1, ARHGEF7, PRCD, PHC1, TBCD, GSE1, TMEM132C, HDAC6, EHBP1L1, NLRP1, ZNF592, PLXND1, SUPT5H, ABR, CAMTA2, DCAF7, ZNF395, SIN3B, FBXW4, ANGPTL2, CTSF, PNPLA7, POLR2A,
MCM3AP, ITPKB, RXRA, DENND4B, NOTCH4, CTDSP1, SLC35E2B, TPRG1L, FHIP2B, USP21, ARAP3, ALS2CL, LTBP3, HLA-E, LRP5, ADCY6, ARPIN, MAOA, RBPMS, SIRPA, NXF1, SORBS3, RXRB, FAXDC2, AOC3,
EXOC3, PPM1L, CPT1A, GNL1, SSH3, BTNL9, DYNC1LI2, GRK5, CRTAP, POU6F1, INO80E, MT-CO1, H6PD, PPL, TTYH2, SLC12A4, MLXIP, KANK2, DAB2IP, SETD1A, IGFBP5, HNRNPUL1, ERCC3, GNAI2, ARHGEF17,
MSN, MMRN2, C22orf46P, GPX3, NCKAP5L, HP1BP3, PML, TBC1D25, PIP4K2B, ZMIZ2, CRY2, STAG3L5P, TNRC6A, TXNIP, NEK9, PLXNB3, TRARG1, MAN2C1, TNS1, TBC1D2B, RP4-816N1.8, BICRAL, GPRASP1, MBD6, MAPK3,
MED22, FAM229A, HPS4, TAF4, AP2B1, GABBR1, TPPP, CRTC1, MT-ND4, ACCS, PHF1, INHBB, CLU, DCAF5, PRPF6, PYGO2, SRRM2, MTCYBP21, DPYSL3, SYNPO, TRAK1, BAG6, MATN2, GOLGA8A, CYTH3,
AC255361.1, SMARCD1, GPR17, MBTPS1, NSUN5P1, TSSK3, MARF1, PPIL2, SLC25A29, ECHDC2, MED12, LIMS2, APBB3, PCDHB3, FYRD1, PRMT2, CDK11B, MAML1, ARHGEF15, CDK9, HSPG2, CDH5, ABCA3, RP11-274B21.4, GS1-124K5.10

Transcription factor: NFE2L1 (NFE2 like bZIP transcription factor 1)
